# RP11-66N24.3

Organism: Homo sapiens
Source: miEAA, NPInter precursor

microRNAs (2):
hsa-mir-191 hsa-mir-6838
